# Respiratory Insufficiency

Organism: Homo sapiens
Source: Enrichr library DisGeNET
Set type: genes associated with a disease
Resource: https://www.disgenet.org

Genes (181):
CHRNE PEX3 IFT140 IFT172 MT-ND6 PLOD1 RFT1 MTRR POGLUT1 MT-ND1 NALCN VRK1 PEX2 FLAD1 LIFR PKHD1 CHRND BAG3 COQ9 PEX7 MYOD1 DYNC2I1 REN PEX26 PRPS1
LTBP4 MESP2 DYNC2LI1 ACOX1 MECP2 EXOSC3 STRA6 MYH7 PEX5 SOX9 SLC25A1 MPL CACNA1S HSPG2 GDNF AGTR1 DLL3 COL12A1 PEX10 PDYN G6PC3 TET2 SELENON BDNF COL1A2
RAPSN SLC52A3 TPM2 PLOD2 CPT2 DNM2 PSAP MT-TQ SNAP25 COL1A1 TRIM2 MYO1H TMEM231 USP18 COL13A1 HLA-DPB1 SLC52A2 AGK COL11A2 AIFM1 DMD PRTN3 DYNC2I2 CLCF1 PTPN22
CYP27A1 COL5A1 COQ4 NSUN2 EDN3 PURA SPEG MT-ND5 FBN1 CTLA4 INPPL1 TTC21B DYNC2H1 BMPER ACE FBLN5 FGFR1 ASNS PEX6 CHAT FKBP10 PEX14 SLC26A2 PEX11B CSF2RB
COL11A1 FHL1 MT-CO3 PHOX2B SGCA MT-ND4 PLPBP MARS1 WDR35 DST MUSK IL10 IGF1R IFT80 TPM3 PIP5K1C PEX16 COL3A1 CHRNB1 COLQ MYD88 TMEM70 SLC23A1 DZIP1L MT-TS2
PLAT SF3B4 MT-TF SYNE2 SLC18A3 CPS1 PEX12 PIEZO2 POMT2 MT-TL1 FGFR3 MT-TH MYMK RMRP ACVR1 TNNT1 MT-TW ALMS1 CEP120 KCNJ6 PEX19 RIPPLY2 SLC7A7 TRH LIAS
MT-CO2 GLUL DOK7 PEX1 AGT DNAAF5 SLC25A3 FKRP FLNC LMNA LFNG MT-CO1 OPRM1 HES7 ZNF148 LARS2 FKTN MT-TS1 RYR1 GAA ASAH1 WDR19 MAPT ACTA1 MGME1
CRLF1 JAK2 SLC25A20 LIG4 DCTN1 PEX13
